Phenotype: abnormal epicardium morphology
Species: Mus musculus
Database: Mouse Genome Informatics, Mammalian Phenotype annotations of single-gene genotypes
Description: any structural anomaly of the visceral layer of the pericardium that surrounds and attaches to all the surfaces of the heart
Identifier: MP:0003057
Synonyms: abnormal visceral serous pericardium of heart morphology; abnormal visceral serous pericardium proper morphology
Parent terms: is a abnormal pericardium morphology
Child terms with annotated genes: absent epicardium (2); detached epicardium (5); abnormal epicardium development (4)

Genes whose perturbation gives this phenotype (12):
- Abi1 (abl interactor 1): Abi1<tm1Pen>/Abi1<tm1Pen> PMID:21173240
- Des (desmin): Des<tm1Ltho>/Des<tm1Ltho> PMID:9281443
- hlb495: hlb495/hlb495
- hlb520: hlb520/hlb520
- hlb521: hlb521/hlb521
- Ncoa6 (nuclear receptor coactivator 6): Ncoa6<tm1.1Jkr>/Ncoa6<tm1.1Jkr> PMID:12446700
- Osr1 (odd-skipped related transcription factor 1): Osr1<tm2.1Jian>/Osr1<tm2.1Jian> PMID:21462293
- Ryr2 (ryanodine receptor 2, cardiac): Ryr2<tm1.1Hta>/Ryr2<tm1.1Hta> PMID:9628868
- Speg (SPEG complex locus): Speg<tm1Mkap>/Speg<tm1Mkap> PMID:19118250
- Tbx18 (T-box18): Tbx18<tm1.1Mwmy>/Tbx18<tm1.1Mwmy> PMID:24016759
- Tgfbr3 (transforming growth factor, beta receptor III): Tgfbr3<tm1.1Jba>/Tgfbr3<tm1.1Jba> PMID:17704211
- Vcam1 (vascular cell adhesion molecule 1): Vcam1<tm1Roml>/Vcam1<tm1Roml> PMID:7587631

Further genes annotated to more specific terms (8):
Pdpn, Epo, Flrt2, Baiap2, Zfp36l1, Epor, Itga4, Ep300
